# PMC7531971 F1

Organism: Homo sapiens
Source: Enrichr library PFOCR Pathways 2023
Set type: genes read from a pathway figure of a published paper
Resource: https://pfocr.wikipathways.org/

Genes (9):
ACE CIT GALP LDHA MAL RPE RPIA THRA THRB

Study: PMC7531971
